# gout

Organism: Rattus norvegicus
Source: Alliance of Genome Resources disease annotations
Evidence codes: IEA electronic annotation; IMP mutant phenotype

An arthritis that has material basis in uric acid crystal deposits located in joint.

Associated genes (16):
- A1cf (APOBEC1 complementation factor): implicated via orthology, IEA based on A1CF (Hsa)
- Abcg2 (ATP binding cassette subfamily G member 2): implicated via orthology, IEA based on ABCG2 (Hsa)
- Abcg3 (ATP-binding cassette, subfamily G (WHITE), member 3): implicated via orthology, IEA based on ABCG2 (Hsa)
- Abcg3l2 (ATP-binding cassette, subfamily G (WHITE), member 3-like 2): implicated via orthology, IEA based on ABCG2 (Hsa)
- Abcg3l4 (ATP-binding cassette, subfamily G (WHITE), member 3-like 4): implicated via orthology, IEA based on ABCG2 (Hsa)
- Adrb3 (adrenoceptor beta 3): implicated via orthology, IEA based on ADRB3 (Hsa)
- Hp (haptoglobin): implicated via orthology, IEA based on HP (Hsa)
- Il33 (interleukin 33): marker via orthology, IEA based on IL33 (Hsa)
- Mmp2 (matrix metallopeptidase 2): marker via orthology, IEA based on MMP2 (Hsa)
- Mmp3 (matrix metallopeptidase 3): marker via orthology, IEA based on MMP3 (Hsa)
- Mmp9 (matrix metallopeptidase 9): marker via orthology, IEA based on MMP9 (Hsa)
- Prps1 (phosphoribosyl pyrophosphate synthetase 1): implicated via orthology, IEA based on PRPS1 (Hsa)
- Prps1l3 (phosphoribosyl pyrophosphate synthetase 1-like 3): implicated via orthology, IEA based on PRPS1 (Hsa)
- Slc17a3 (solute carrier family 17 member 3): implicated via orthology, IEA based on SLC17A3 (Hsa)
- Trpa1 (transient receptor potential cation channel, subfamily A, member 1): implicated, IMP PMID:24780252
- Uox (urate oxidase): implicated via orthology, IEA based on uox (Dre)

Further genes annotated to more specific terms (2):
Hprt1, Umod

Identifier: DOID:13189
Synonyms: articular gout; Gouts
Parent terms: is a purine-pyrimidine metabolic disorder; is a arthritis; is a Crystal Arthropathies
Child terms with annotated genes: autosomal dominant tubulointerstitial kidney disease 1 (1); HRPT-related hyperuricemia (1)
